NAD metabolic process (GO:0019674)
Mus musculus, miEAA, GO Annotations indirect mature

microRNAs (18):
mmu-miR-181a-5p, mmu-miR-181b-5p, mmu-miR-181c-5p, mmu-miR-181d-5p, mmu-miR-19b-3p, mmu-miR-24-3p, mmu-miR-301b-3p, mmu-miR-329-3p, mmu-miR-340-5p, mmu-miR-342-3p, mmu-miR-34b-3p, mmu-miR-362-3p, mmu-miR-377-3p, mmu-miR-449a-3p, mmu-miR-466f-3p, mmu-miR-466i-3p, mmu-miR-466m-3p, mmu-miR-466o-3p
